Organism: Homo sapiens
Source: KEA3, Cheng.KSIN library
Content: kinase-substrate interactions compiled by Cheng and colleagues

Substrates (28):
- AKAP10 (A-kinase anchoring protein 10)
- BAD (BCL2 associated agonist of cell death)
- CARD11 (caspase recruitment domain family member 11)
- CBL (Cbl proto-oncogene)
- CBLB (Cbl proto-oncogene B)
- CHGB (chromogranin B)
- EIF2AK2 (eukaryotic translation initiation factor 2 alpha kinase 2)
- EZR (ezrin)
- H3C1 (H3 clustered histone 1)
- HABP4 (hyaluronan binding protein 4)
- ICAM3 (intercellular adhesion molecule 3)
- IRS1 (insulin receptor substrate 1)
- KHDRBS1 (KH RNA binding domain containing, signal transduction associated 1)
- KRAS (KRas proto-oncogene, GTPase)
- MSN (moesin)
- MTA1 (metastasis associated 1)
- NR2F6 (nuclear receptor subfamily 2 group F member 6)
- NUAK1 (NUAK family kinase 1)
- PPP1R12A (protein phosphatase 1 regulatory subunit 12A)
- PTPN7 (protein tyrosine phosphatase non-receptor type 7)
- RAPGEF2 (Rap guanine nucleotide exchange factor 2)
- RASGRP1 (RAS guanyl releasing protein 1)
- RASGRP3 (RAS guanyl releasing protein 3)
- RDX (radixin)
- STK39 (serine/threonine kinase 39)
- TRIM26 (tripartite motif containing 26)
- TRIP10 (thyroid hormone receptor interactor 10)
- WIPF1 (WAS/WASL interacting protein family member 1)

Kinase: PRKCQ (protein kinase C theta)
